Organism: Homo sapiens
Source: Harmonizome dataset PFOCR Pathway Figure Associations 2023
Set type: pathway

Genes (8):
- BAD (BCL2 associated agonist of cell death)
- GRB2 (growth factor receptor bound protein 2)
- IRS2 (insulin receptor substrate 2)
- PDK1 (pyruvate dehydrogenase kinase 1)
- PTEN (phosphatase and tensin homolog)
- RHEB (Ras homolog, mTORC1 binding)
- TSC1 (TSC complex subunit 1)
- TSC2 (TSC complex subunit 2)

Set: PMC2854249__F2
Mammalian autophagy: core molecular machinery and signaling regulation (Pathway Figure Optical Character Recognition, )
Study: PMC2854249
Link: https://pfocr.wikipathways.org/figures/PMC2854249__F2.html
